Ethenol
Homo sapiens, DSigDB

Evidence: text mining of abstracts

Genes named with it (16):
- ALB (albumin): PMID 21264428, 21401658, 21424239, 19592315, 20681752, 22356721
- CXCR1 (C-X-C motif chemokine receptor 1): PMID 23540567, 21731959, 23779067, 24675589, 20349469, 21993635
- CYLD (CYLD lysine 63 deubiquitinase): PMID 24652583, 20557895, 24751097, 24911968, 22580133, 20189188
- CYREN (cell cycle regulator of NHEJ): PMID 21301170, 21940344, 23328234, 22191046, 21763797, 24265568
- DSC2 (desmocollin 2): PMID 20815999, 24032531, 23831539, 24184218, 24211966, 21103076
- DSG3 (desmoglein 3): PMID 23635188, 24664035, 23680732, 24245587, 21458810, 21783131
- F3 (coagulation factor III, tissue factor): PMID 21210042, 23328431, 22799442, 24846348, 23110954
- GCK (glucokinase): PMID 21195898, 23232858, 23244726, 23916874, 23204546
- INS (insulin): PMID 20149430, 21494607, 22793061, 24466192, 20383938, 23499757
- PHETA1 (PH domain containing endocytic trafficking adaptor 1): PMID 23419094, 22595342, 25006788, 23827626, 23934809, 24629263
- PLXNA3 (plexin A3): PMID 22223465, 20826899, 21789384, 23459707, 22351440, 24813695
- PMP2 (peripheral myelin protein 2): PMID 22390412, 23203130, 23325568, 24758690, 24934330, 20041727
- SLC25A16 (solute carrier family 25 member 16): PMID 21748536, 21417781, 23751567, 21911015, 25006788, 22138585
- SLC52A2 (solute carrier family 52 member 2): PMID 20122837, 22044119, 24857916, 23497653, 21995489
- TNF (tumor necrosis factor): PMID 20970849, 20232117, 19394637, 19394637, 21959058
- VEGFA (vascular endothelial growth factor A): PMID 19937023, 20810290, 22182793, 22322302, 23282141, 23282141
